regulation of cilium assembly (GO:1902017)
Danio rerio, FishEnrichr library GO Biological Process GeneRIF Predicted zscore

Set type: genes predicted for the term from their co-expression with genes already linked to it

Genes (74):
- efnb2b (ephrin B2b)
- cenpw (centromere protein W)
- gtpbp3 (GTP binding protein 3, mitochondrial)
- ofd1 (OFD1 centriole and centriolar satellite protein)
- stk36 (serine/threonine kinase 36 (fused homolog, Drosophila))
- cdkl1 (cyclin dependent kinase like 1 (CDC2 related kinase))
- smo (smoothened, frizzled class receptor)
- lama1 (laminin subunit alpha 1)
- dmrt1 (doublesex and mab-3 related transcription factor 1)
- ddx39ab (DExD-box helicase 39Ab)
- sae1 (SUMO1 activating enzyme subunit 1)
- cfap298 (cilia and flagella associated protein 298)
- ddx27 (DEAD-box helicase 27)
- ruvbl2 (RuvB-like AAA ATPase 2)
- racgap1 (Rac GTPase activating protein 1)
- ruvbl1 (RuvB-like AAA ATPase 1)
- cep72 (centrosomal protein 72)
- alcamb (activated leukocyte cell adhesion molecule b)
- prpf8 (pre-mRNA processing factor 8)
- hdac1 (histone deacetylase 1)
- aurka (aurora kinase A)
- daw1 (dynein assembly factor with WD repeats 1)
- wee1 (WEE1 G2 checkpoint kinase)
- cfap53 (cilia and flagella associated protein 53)
- ahi1 (Abelson helper integration site 1)
- cdk1 (cyclin dependent kinase 1)
- map9 (microtubule-associated protein 9)
- akap12b (A-kinase anchoring protein 12b)
- pgr (progesterone receptor)
- dnaaf4 (dynein axonemal assembly factor 4)
- ift88 (intraflagellar transport 88 homolog)
- pcna (proliferating cell nuclear antigen)
- prok2 (prokineticin 2)
- cdc14aa (cell division cycle 14Aa)
- sycp1 (synaptonemal complex protein 1)
- irag2 (inositol 1,4,5-triphosphate receptor associated 2)
- hmmr (hyaluronan mediated motility receptor)
- ddx4 (DEAD-box helicase 4)
- aspm (assembly factor for spindle microtubules)
- ncln (nicalin)
- dzip1 (DAZ interacting zinc finger protein 1)
- ncaph (non-SMC condensin I complex, subunit H)
- nucleolin (nucleolin multifunctional protein)
- cdk2 (cyclin dependent kinase 2)
- foxj1a (forkhead box J1a)
- ttll3 (tubulin tyrosine ligase-like family, member 3)
- esco2 (establishment of sister chromatid cohesion N-acetyltransferase 2)
- dvl2 (dishevelled segment polarity protein 2)
- ssrp1a (structure specific recognition protein 1a)
- cdc25b (cell division cycle 25B)
- odad3 (outer dynein arm docking complex subunit 3)
- ift38 (intraflagellar transport 38)
- dzip1l (DAZ interacting zinc finger protein 1 like)
- nusap1 (nucleolar and spindle associated protein 1)
- aldh1a2 (aldehyde dehydrogenase 1 family, member A2)
- piwil2 (piwi-like RNA-mediated gene silencing 2)
- tmem67 (transmembrane protein 67)
- ift54 (intraflagellar transport 54)
- ttk (ttk protein kinase)
- eftud2 (elongation factor Tu GTP binding domain containing 2)
- kif11 (kinesin family member 11)
- kif17 (kinesin family member 17)
- elavl2 (ELAV like RNA binding protein 2)
- dpy30 (dpy-30 histone methyltransferase complex regulatory subunit)
- vangl2 (VANGL planar cell polarity protein 2)
- cetn4 (centrin 4)
- fbl (fibrillarin rRNA 2'-O-methyltransferase)
- drc4 (dynein regulatory complex subunit 4)
- rad21a (RAD21 cohesin complex component a)
- ift56 (intraflagellar transport 56)
- gsdf (gonadal somatic cell derived factor)
- snai1a (snail family zinc finger 1a)
- slc2a10 (solute carrier family 2 member 10)
- dld (deltaD)
